microRNA set: PCDHA2
Species: Homo sapiens
Database: miEAA, miRTarBase mature

microRNAs (3):
hsa-miR-181a-5p, hsa-miR-221-3p, hsa-miR-320c
